Gene list: SLC30A7
Species: Homo sapiens
Database: Harmonizome dataset Pathway Commons Protein-Protein Interactions
Description: solute carrier family 30 (zinc transporter), member 7. Zinc functions as a cofactor for numerous enzymes, nuclear factors, and hormones and as an intra- and intercellular signal ion. Members of the zinc transporter (ZNT)/SLC30 subfamily of the cation diffusion facilitator family, such as SLC30A7, permit cellular efflux of zinc (Seve et al., 2004 [PubMed 15154973]).[supplied by OMIM, Mar 2008] (NCBI Entrez Gene Database, 148867)
Link: http://www.ncbi.nlm.nih.gov/gene/148867
Set type: interacting protein
Association: protein-protein associations from low-throughput or high-throughput protein-protein interaction data
Measurement: association by data aggregation

Genes (30):
CAND2, CD40, CIAO2B, CKMT1A, DSP, ELAVL1, HDDC2, HEATR1, HNF4A, INS, IPO4, MCM6, NEDD8, PDIA4, PLAA, PLOD1, PLOD2, RANBP6, SKIC8, SOD3, SUCLA2, SUMO1, TYSND1, UBA1, UBC,
UNC45A, YWHAB, YWHAE, YWHAG, YWHAZ
